Organism: Homo sapiens
Source: Enrichr library DisGeNET
Set type: genes associated with a disease
Resource: https://www.disgenet.org

Genes (31):
ADA, AIRE, AK2, CARD11, CD3D, CD3E, CD40LG, CDR3, CHD7, DCLRE1C, FOXP3, IFNG, IL10, IL1RN, IL2RA, IL2RG, IL4, IL5, IL7R, ISG20, JAK3, LIG4, PNP, PRM3, RAG1,
RAG2, RMRP, TFRC, TNFSF13B, TRBV20OR9-2, ZAP70

Set: Omenn Syndrome
